GO term: glutaminyl-tRNA aminoacylation
Species: Pseudomonas aeruginosa PAO1
Database: Gene Ontology annotations
Description: The process of coupling glutamine to glutaminyl-tRNA, catalyzed by glutaminyl-tRNA synthetase. The glutaminyl-tRNA synthetase is a class-I synthetase. The activated amino acid is transferred to the 2'-OH group of a glutamine-accetping tRNA. The 2'-O-aminoacyl-tRNA will ultimately migrate to the 3' position via transesterification.
Identifier: GO:0006425
Parent terms: is a tRNA aminoacylation for protein translation
Aspect: biological process
Evidence codes: IBA biological aspect of ancestor; IEA electronic annotation

Genes annotated directly (1):
- glnS (glutamine--tRNA ligase): involved in, IEA; IBA
